GO term: tRNA-dihydrouridine20 synthase activity
Species: Sus scrofa
Database: Gene Ontology annotations
Description: Catalysis of the reaction: a 5,6-dihydrouracil20 in tRNA + NAD(P) = H+ + a uracil20 in tRNA + NAD(P)H.
Identifier: GO:0102264
Parent terms: is a tRNA dihydrouridine synthase activity
Aspect: molecular function
Evidence codes: IEA electronic annotation

Genes annotated directly (1):
- DUS2 (dihydrouridine synthase 2): enables, IEA
